HuBMAP ASCT+B Annotations
Organism: Homo sapiens
Source: Harmonizome
Anatomical structure and cell type biomarker annotations from the HuBMAP ASCT+B tables

Brain_CT2_CA13 186: NTS
Large intestine_CT1_Paneth: DEFA5
Brain_CT2_DG 204: TTR
Palatine tonsil_CT1_CD4 T cell: CD4
Bone marrow_CT2_transitional Dendritic Cell: AXL, CD22, CD36, KIT, SIGLEC6, TFRC
Brain_CT2_MSN 211: DRD1, PTPRQ
Peripheral nervous system_CT3_pterygopalatine ganglion nNOS neuron: NOS1
Brain_CT2_CGE 296: CMTM8, CXCL14, LYPD6, TAC3
Brain_CT2_DLCT6b 102: ADAMTSL1
Brain_CT2_Splat 350: ADAMTSL1, HTR2C, SLC6A5, TTR
Brain_CT2_EMSN 223: CALCRL, GFRA1, TAC1
Prostate gland_CT1_vascular associated smooth muscle cell: ACTA2, CD36, MCAM
Brain_CT2_Thex 459: MCUB, RNF220, SLITRK6
Brain_CT2_Exc L5-6 FEZF2 OR1L8: LGR6
Brain_CT2_Splat 425: ESR1, LHX6
Large intestine_CT1_melanocyte: S100B, SOX10
Brain_CT2_Thex 453: CARTPT, PNOC, RGS16
Brain_CT2_Exc L3 THEMIS ENPEP: FAP, LAMA2
Spinal cord_CT1_Microglia: AIF1
Fallopian tube_CT1_CD8+ T-cell: CD3E
Brain_CT2_EMSN 232: ABCA1, CHRM5, RXFP1
Brain_CT2_Splat 432: HDC
Brain_CT2_Exc L5-6 FEZF2 FILIP1L: MCTP2, SEC16B, SULF1
Brain_CT2_CBI 301: RREB1, SCIN, SLC6A5
Brain_CT2_Misc 167: ANO2, TRPC6, TSHZ2
Kidney_CT1_non Classical Monocyte: DCX, FCGR3A, HLA-DRA, ITGAL, LILRB2
Brain_CT2_CA13 183: ABCA13
Brain_CT2_Thex 446: DCDC2C
Brain_CT2_DLIT 143: CMTM8
Ureter_CT2_superficial cell of ureter urothelium: UPK1A, UPK1B, UPK3A
